Nap during day 1190
Homo sapiens, Enrichr library UK Biobank GWAS v1

Set type: genes mapped to variants associated with a trait
Resource: https://www.ukbiobank.ac.uk/tag/gwas/

Genes (79):
- ACACA (acetyl-CoA carboxylase alpha)
- ADHFE1 (alcohol dehydrogenase iron containing 1)
- AGAP1 (ArfGAP with GTPase domain, ankyrin repeat and PH domain 1)
- ALG10B (ALG10 alpha-1,2-glucosyltransferase B)
- ANXA3 (annexin A3)
- ARHGAP27 (Rho GTPase activating protein 27)
- ARL17B (ARF like GTPase 17B)
- ASCL4 (achaete-scute family bHLH transcription factor 4)
- BTBD9 (BTB domain containing 9)
- CACNA1A (calcium voltage-gated channel subunit alpha1 A)
- CADM2 (cell adhesion molecule 2)
- CCDC160 (coiled-coil domain containing 160)
- CELF4 (CUGBP Elav-like family member 4)
- CETN3 (centrin 3)
- CHD2 (chromodomain helicase DNA binding protein 2)
- COG5 (component of oligomeric golgi complex 5)
- COG8 (component of oligomeric golgi complex 8)
- CPSF4 (cleavage and polyadenylation specific factor 4)
- CRHR1 (corticotropin releasing hormone receptor 1)
- DIP2C (DIP2 acetate--CoA ligase C (putative))
- DPYD (dihydropyrimidine dehydrogenase)
- ECE2 (endothelin converting enzyme 2)
- EFL1 (elongation factor like GTPase 1)
- FADS1 (fatty acid desaturase 1)
- FANCL (FA complementation group L)
- FIGN (fidgetin, microtubule severing factor)
- FRMD4A (FERM domain containing 4A)
- FSHR (follicle stimulating hormone receptor)
- GKAP1 (G kinase anchoring protein 1)
- GLRA2 (glycine receptor alpha 2)
- GNAO1 (G protein subunit alpha o1)
- GPBP1L1 (GC-rich promoter binding protein 1 like 1)
- GPR75-ASB3 (GPR75-ASB3 readthrough)
- GRHPR (glyoxylate and hydroxypyruvate reductase)
- GRIN2A (glutamate ionotropic receptor NMDA type subunit 2A)
- HCRTR2 (hypocretin receptor 2)
- HELZ2 (helicase with zinc finger 2)
- KANSL1 (KAT8 regulatory NSL complex subunit 1)
- KCNH8 (potassium voltage-gated channel subfamily H member 8)
- KLHL29 (kelch like family member 29)
- KSR2 (kinase suppressor of ras 2)
- LMO1 (LIM domain only 1)
- LMOD1 (leiomodin 1)
- MAPT (microtubule associated protein tau)
- MDGA1 (MAM domain containing glycosylphosphatidylinositol anchor 1)
- METTL15 (methyltransferase 15, mitochondrial 12S rRNA N4-cytidine)
- MRAS (muscle RAS oncogene homolog)
- NALF1 (NALCN channel auxiliary factor 1)
- NALF2 (NALCN channel auxiliary factor 2)
- NDUFA6 (NADH:ubiquinone oxidoreductase subunit A6)
- NKAIN2 (sodium/potassium transporting ATPase interacting 2)
- NMT1 (N-myristoyltransferase 1)
- NSF (N-ethylmaleimide sensitive factor, vesicle fusing ATPase)
- NUDT12 (nudix hydrolase 12)
- PAM (peptidylglycine alpha-amidating monooxygenase)
- PATJ (PATJ crumbs cell polarity complex component)
- PNOC (prepronociceptin)
- PNPLA1 (patatin like domain 1, omega-hydroxyceramide transacylase)
- PRKD1 (protein kinase D1)
- PRRC2C (proline rich coiled-coil 2C)
- PTBP2 (polypyrimidine tract binding protein 2)
- RABGAP1L (RAB GTPase activating protein 1 like)
- S100PBP (S100P binding protein)
- SH3RF1 (SH3 domain containing ring finger 1)
- SHISA4 (shisa family member 4)
- SKOR2 (SKI family transcriptional corepressor 2)
- SLC4A10 (solute carrier family 4 member 10)
- SNAP91 (synaptosome associated protein 91)
- STK32A (serine/threonine kinase 32A)
- STK39 (serine/threonine kinase 39)
- TLE4 (TLE family member 4, transcriptional corepressor)
- TMEM161B (transmembrane protein 161B)
- TMEM164 (transmembrane protein 164)
- TMEM38B (transmembrane protein 38B)
- TRPC6 (transient receptor potential cation channel subfamily C member 6)
- WNT3 (Wnt family member 3)
- ZBTB5 (zinc finger and BTB domain containing 5)
- ZNF521 (zinc finger protein 521)
- ZNF804A (zinc finger protein 804A)
